Essential thrombocythemia
Homo sapiens, miEAA, MNDR precursor

microRNAs (2):
hsa-mir-223 hsa-mir-1-1
